Organism: Mus musculus
Source: Gene Ontology annotations
Aspect: molecular function
Evidence codes: IBA biological aspect of ancestor; IDA direct assay; IEA electronic annotation; ISO sequence orthology

Genes annotated directly (2):
- Paox: enables, IDA PMID:12660232; IBA; ISO; IEA; 1 more
- Smox: enables, IDA PMID:12141946; IDA PMID:14764092; IBA; ISO

GO term: polyamine oxidase activity
Catalysis of the oxidative degradation or interconversion of polyamines.
Identifier: GO:0046592
Parent terms: is a oxidoreductase activity, acting on the CH-NH group of donors, oxygen as acceptor
Child terms with annotated genes: spermine oxidase activity (1); N(1)-acetylpolyamine oxidase activity (1)
